Organism: Homo sapiens
Source: Harmonizome dataset DISEASES Text-mining Gene-Disease Association Evidence Scores
Set type: disease
Association: gene-disease associations from automated text-mining of biomedical literature
Measurement: association by text-mining

Genes (10):
WRNIP1 IGLV2-14 IGLV2-8 TPT1 PCLAF PIK3C2A MB TNNT2 SERPINC1 PLAT

Gene list: posterior myocardial infarction
